# ABplappp

Organism: Caenorhabditis elegans
Source: Alliance of Genome Resources curated wild-type expression

embryonic cell

Genes expressed here (4):
- egl-18 (Putative transcription factor egl-18): (Nematoda Life Stage, in situ reporter) PMID:11532911
- elt-6 (Transcription factor elt-6): (Nematoda Life Stage, in situ reporter) PMID:11532911
- hlh-2 (Helix-loop-helix protein hlh-2): (Nematoda Life Stage, immunohistochemistry) PMID:9187144
- ten-1 (EGF-like domain-containing protein;Teneurin-1;Tox-GHH domain-containing protein): (Nematoda Life Stage, in situ reporter) PMID:15936327

Identifier: WBbt:0006470
Parent terms: is a embryonic cell
